Organism: Homo sapiens
Source: Probes & Drugs

Targets (7):
- CCNB3 (cyclin B3): biochemical pActivity 4.17
- CDK1 (cyclin dependent kinase 1): biochemical pActivity 4.17
- CDK2 (cyclin dependent kinase 2): biochemical pActivity 4.19
- CCNB2 (cyclin B2): biochemical pActivity 4.17
- CCNA2 (cyclin A2): biochemical pActivity 4.19
- CCNB1 (cyclin B1): biochemical pActivity 4.17
- CCNA1 (cyclin A1): biochemical pActivity 4.19

Compound: PD004612
